CTCFL (CCCTC-binding factor like)
Homo sapiens, ChEA3 tissue library, breast

Content: genes co-expressed with the factor in samples of this tissue

Co-expressed genes (300):
CCDC30 GALR1 TOGARAM2 KLRD1 ACOT11 CYB5R5 CYB5R4 ATP10B ZNF670-ZNF695 ZNF519 FGF13 ALG11 HELB ERVW-1 MCF2L2 AC008072.1 GADL1 STK33 RP11-74M13.4 KCNV1 HTN1 AL023806.1 CFAP69 RP11-169L17.3 GSG1
CAPS2 RP11-455G16.1 OLA1P3 RP11-749H20.3 UNC80 INO80C GLIPR1L2 CDKL5 CCDC125 WDPCP SCN3B ATXN3 PPP5D1P PCDHA4 TPH2 TTC34 EYS WTIP C4BPB CTD-2311M21.2 DPY19L2P2 TCAF2 KIR3DX1 IQCF3 CA5A
ZNF445 TMEM182 ZKSCAN3 GYG2P1 EPPIN ANKRD36BP2 CCDC122 LDHAL6CP TMC2 TEX35 PATE4 SLFN12L RP11-484L7.2 ROCK1P1 ACBD7 POU5F2 ZSCAN30 MYLK3 IGFL4 COL28A1 RP5-1000K24.2 CCDC169 ASB3 XKR9 APOL4
MTO1 TRMT9B C4orf36 RP11-153M7.3 ZNF471 RP11-111M22.2 CACNB4 CECR7 POLR1HASP EFCAB6 OTOA RP11-308D16.2 ORC4 AKR1B15 CRYBB2P1 MTRFR TMEM212 PARP15 CSPG4P12 NOS1 DNAL1 C2orf81 RP11-10O17.1 CFAP92 LINC02898
UTS2B ANKRD20A19P ACSL6 ZNF225 ZNF562 TMEM236 FAM169BP KLHL33 SHISA9 ACSM2A CHP2 OR7E94P ZNF383 RP1-274L7.4 NPAP1 ADCY2 CDH7 ABCC9 ZNF506 SULT1C5P SLC6A20 HHLA1 C2orf92 CCDC144A LINC00680
KPNA5 RPS6KA5 MYOM3 LCLAT1 SLC14A2 SLC4A5 FAM153B SULT1B1 ALPK1 EFCAB12 DELEC1 ADAM32 AL023875.1 CYP3A5 INTU TPRXL CHRNA7 FAM241A HLA-L AC073333.1 ZNF493 ZC3H11D L2HGDH CFAP221 AP002962.1
ABHD12B FRK NMNAT1 CMSS1 ASPA REXO1L1P SLC7A14 DRAXIN AP4S1 ZNF429 OR7D2 HTN3 RILPL2 EFCAB3 HERC2P8 SCART1 RDH16 BCO2 TCTN1 GRAMD4P3 GNRHR2 AC109486.1 CASP10 ZNF891 AF111168.1
CLN5 NPFFR1 GOLGA6L22 PXYLP1 HERC2P5 LRRTM4 SAG DYNAP SMIM31 RP11-307A17.2 SEC14L6 TIGD1 FAM47E ATP9B MORN3 MED9 FSIP2 ODF2L FAM135B CDH8 SPATA6L DNAH9 HTRA4 UNC13C TEX9
TBC1D32 ZNF674 ZNF765 FPGT-TNNI3K ZNF440 CYSLTR1 C12orf76 MAS1 ACSM2B PKD1L2 IZUMO1 ABRAXAS1 FAM106A FAM228B ZNF667 ZNF850 FGGY B4GALNT2 ATP6V0A2 PPIP5K2 CHST6 CCDC90B CT476828.20 XRCC2 EPS15P1
ARHGAP22 ZNF780A FCRL5 LRRC57 FBXO48 BLOC1S6 HINFP AC017081.1 AC017081.3 OPHN1 CHST12 ANXA13 MEIOC ARHGAP15 RASEF MAB21L3 ZNF793 CT476828.21 CT476828.5 CORIN DRC8 KCNE1 RGR HERC2P4 XKR4
FYB2 KCTD19 CCDC148 ZSCAN5A TMEM45A KIAA2012 LRRC74B PGM5P2 FBXO15 RAD51D MIPOL1 AGBL4 CDC27P1 CHRM5 AC079753.4 RP11-47I22.4 C12orf60 SLC9A4 PRDM7 RP11-536C10.3 HYKK RP11-44F14.1 SLC26A8 TCF23 GVQW1
PCSK5 USP33 ARHGAP28 SCLY RNF125 CABP1 PIGP KATNAL2 UGT8 IDO2 RPAP2 ASTN2 AC008132.13 C8orf34 CLNK DDX25 NEDD4 ARL10 AL136097.1 PCDHGA8 ZNF774 SCRN3 KCNA7 TMEM169 OPRM1
